Curated Gene Ontology annotations of one organism
Evidence codes: EXP inferred from experiment

extracellular region (cellular component, GO:0005576)
- P0C2L1 (Dermonecrotic toxin LlSicTox-alphaIII-1): located in, EXP PMID:8819009

Organism: Loxosceles laeta
